Set: SW837
Species: Homo sapiens
Database: Harmonizome dataset CCLE Cell Line Gene CNV Profiles
Set type: cell line
Association: gene-cell line associations by copy number variation of gene across cell lines
Measurement: copy number variation by microarray

High copy number (878):
ABCD1 SLC10A3 LAGE3 G6PD MAGEA10 MAGEA12 ZNF275 LOC100533997 IDS ATP2B3 FAM3A MAGEA11 CETN2 UBL4A PDZD4 BCAP31 CSAG1 TMEM185A CNGA2 RENBP IRAK1 PNMA5 EMD PNMA3 HCFC1
GABRE EOLA1 NAA10 MECP2 MIR3202-2 CD99L2 MIR718 PLXNB3 SNORA70 NSDHL VMA21 PRRG3 OPN1MW2 EOLA1-DT GPR50 SSR4 MIR3202-1 CCNQ DNASE1L1 CTAG2 MIR452 GABRQ L1CAM ZNF185 MIR105-1
MIR105-2 PNCK TKTL1 ATP6AP1 RPL10 TMEM187 MAGEA1 FAM50A PLXNA3 TAFAZZIN SRPK3 GDI1 TMLHE DUSP9 TREX2 MAGEA6 IKBKG MIR4330 PASD1 MAGEA5P OPN1MW IDH3G OPN1LW FLNA MAGEA8
ZFP92 BGN MAGEA4 MAGEA3 TEX28 MIR767 FATE1 HMGB3 SLC6A8 GABRA3 SFTPA1 MTCP1 FUNDC2 AVPR2 CMC4 RAB39B ARHGAP4 CLIC2 BRCC3 HAUS7 SMIM9 F8 JAKMIP3 HUNK HTRA3
SH3TC1 SNORA56 GAB3 MIR664B MPP1 SNORA36A DKC1 VBP1 GPR78 TRMT44 ACOX3 ARRDC3-AS1 ARRDC3 LYSMD3 POLR3G MBLAC2 CETN3 PPP1R2 SLF1 POU5F2 MIR2277 CPZ NR2F1-AS1 NR2F1 TRIM49
SMARCA2 GPR150 RFESD FAM81B LINC01554 KIAA0825 SPATA9 RHOBTB3 GLRX ELL2 ERAP2 CAST ERAP1 LIX1 RIOK2 PCSK1 RGMB-AS1 LNPEP MIR9-2 TMEM161B-DT TMEM161B ENC1 SNORD138 COX7C MIR3977
SCARNA18 TMEM167A XRCC4 CCNH MIR4280 RASA1 MIR3660 LOC100289230 HAPLN1 CHD1 VCAN SNORA47 AGGF1 CRHBP ZBED3 ADGRV1 GIN1 PPIP5K2 NUDT12 ARSK PDPR MIR583 RGMB FAM174A LOC100133050
NSA2 GFM2 CMYA5 TENT2 MIR9-2HG ACOT12 RPS23 ST8SIA4 NCRUPAR S100Z F2R F2RL2 SLCO4C1 SLCO6A1 JMY HOMER1 MCTP1 ZBED3-AS1 OTP TBCA MTX3 THBS4 NBPF22P WDR41 PDE8B
GCNT4 TSSK1B MEF2C YTHDC2 MACIR SKIC3 SCAMP1 ARB2A LHFPL2 ZCCHC9 ZFYVE16 ANKRD34B FAM151B LOC644936 CRSP8P ATP6AP1L SERINC5 FAM169A F2RL1 SMAD5-AS1 LOC340074 SLC25A48 IL9 CATSPER3 PITX1
MACROH2A1 C5orf24 TXNDC15 MIR4461 PCBD2 CAMLG DDX46 POC5 EDIL3 SEC24A POLK LOC389332 BHMT2 MIR5003 BHMT FER ATG10 MIR548I4 PAM ANKRD31 RASGRF2 MTRNR2L2 DHFR TSLP CXCL14
NEUROG1 ARSB TIFAB DCANP1 LINC02900 HMGCR P4HA2 IL3 CSF2 ACSL6 MIR1289-2 LINC01023 FSTL4 MINAR2 VTRNA2-1 TGFBI SLC25A46 LECT2 REEP5 SRP19 MIR874 EPB41L4A-AS2 KCNN2 DMGDH AP3B1
SMAD5 DCP2 EPB41L4A-AS1 SNORA13 DGCR6 MSH3 MYOT NPY6RP HNRNPA0 KLHL3 STARD4 UBE2B SPOCK1 MUC4 CDKL3 FNIP1 RAPGEF6 MIR4633 ISOC1 NREP-AS1 MIR4460 MIR3936HG PDLIM4 MIR3936 SLC22A4
ADAMTS19 HSPA4 JADE2 SSBP2 CERT1 IL4 CCNI2 IL13 SEPTIN8 KIF3A MIR3661 AFF4 GDF9 SOWAHA LEAP2 SHROOM1 UQCRQ SKP1 VDAC1 C5orf15 FBXL21P PPP2CA TMEM232 TRPC7 PRODH
LOC100289673 MAN2A1 PJA2 SLC25A1 EPB41L4A WDR36 ZCCHC10 LYRM7 HINT1 WNT8A CCDC112 REEP2 GFRA3 FAM53C PGGT1B CDC42SE2 CDC25C FAM13B RAB9BP1 PKD2L2 XTBD1 SPZ1 SLC27A6 NR4A3 SLC22A5
CHSY3 IL5 HEXB SAR1B BAG4 RAD50 TCF7 APC LSM1 FBXL17 IQGAP2 NREP CLTCL1 GSC2 ESS2 TSSK2 STARD4-AS1 CDC23 KIF20A BRD8 EGR1 HSD17B4 DTWD2 TMED7-TICAM2 TMED7
TICAM2 FEM1C FAM170A SNCAIP-AS3 CKMT2 CKMT2-AS1 CARINH PHAX SPMIP10 PRRC1 CTXN3 IRF1 PPIC PRDM6 LOC100505841 SNCAIP SNX24 TNFAIP8 ZNF474 SNORA74A SNHG4 MEGF10 SRFBP1 PRR16 FTMT
ETF1 SNORD63 HSPA9 ASH2L STAR DGCR5 DGCR11 MRPL40 TACC1 CAMK4 NME5 MGAT4C C22orf39 UFD1 LINC03042 FBN2 GRAMD2B DMXL1 MCC ALDH7A1 C5orf63 MARCHF3 LMNB1 CEP120 SNX2
CSNK1G3 LOX EIF4EBP1 LRRTM2 DGCR2 HIRA PLPP5 DDHD2 LETM2 NSD3 UBE2D2 IK CD14 DND1 WDR55 NDUFA2 MIR3655 TMCO6 VTRNA1-3 HARS1 ZMAT2 VTRNA1-2 VTRNA1-1 HARS2 SLC12A2
PAIP2 MATR3 ECSCR STING1 SIL1 CDC45 CLDN5 SLC12A2-DT CTNNA1 ARL14EPL SEMA6A CXXC5 ADRB3 CDO1 ATG12 IGIP ZNF608 DNAJC18 PROB1 SPATA24 SLC23A1 MZB1 SLC35A4 APBB3 LVRN
RIMBP3 TMEM191B PI4KAP1 EFNA5 EIF4EBP3 SRA1 LINC00895 GABRG2 PURA LINC00992 BUB1 TIAM1 LRRC74BNL THAP7 LZTR1 THAP7-AS1 AIFM3 ANKHD1-EIF4EBP3 ANKHD1 PSD2 PCDHB2 PCDHB3 PCDHB1 SLC36A1 SLC36A2
SLC4A9 FAT2 HAND1 SAP30L PCDHB12 PCDHB11 PCDHB13 ZNF300 MIR3141 SLC36A3 AP3S1 PCDHB15 PCDHB19P PCDHB18P PCDHB14 CYSTM1 PFDN1 PCDHB7 PCDHB4 PCDHB16 PCDHB5 PCDHB8 CRKL PCDHAC2 PCDHA13
PCDHAC1 PCDHA12 SEPT5-GP1BB GP1BB SEPTIN5 HBEGF SAP30L-AS1 FAM114A2 MFAP3 NRG2 GPX3 ZNF300P1 CCDC69 GM2A RTL10 ANXA6 NMUR2 SLC25A2 TAF7 YIPF5 PCDHGB8P PCDHGC5 PCDHGC4 PCDHGC3 PCDHGB3
PCDHGA3 PCDHGA2 PCDHGA8 PCDHGA6 PCDHGB4 PCDHGA7 PCDHGB2 PCDHGA10 PCDHGA1 PCDHGB1 PCDHGA12 PCDHGB7 PCDHGB6 PCDHGA5 PCDHGB5 PCDHGA4 PCDHGA11 PCDHGA9 SPARC TRIM36 PCDHB17P PCDHB6 PCDHB9 PCDHB10 SERPIND1
SNAP29 TBX1 GNB1L G3BP1 MIR185 LOC729080 PCDH12 GLRA1 MIR4761 ARVCF TNIP1 LOC100505658 TXNRD2 SPINK1 GNPDA1 ARAP3 FCHSD1 RELL2 HDAC3 DIAPH1 MAMLD1 RNF14 MIR2114 ATOX1 GGT3P
ARHGAP26-AS1 SPINK9 NUDCD2 CCNG1 DELE1 GALNT10 GRIA1 MIR1306 MIR3618 TRMT2A DGCR8 TANGO2 PCDH1 HMHB1 C5orf46 SCGB3A2 SYNPO RBM22 DCTN4 ARHGAP26 SPINK14 SPINK6 SPINK7 MMUT NDST1
CD74 MIR5197 NR3C1 HMMR MAT2B LOC284865 LINC00896 PI4KA LOC388849 RANBP1 ZDHHC8 SPRY4 NDFIP1 JAKMIP2 COMT SLC35E4 MIR3200 DUSP18 PES1 TCN2 SEC14L6 GAL3ST1 SPINK13 BCRP2 STK32A
TCOF1 PLA2G3 INPP5J DPYSL3 RPS14 EOLA2-DT MIR1286 JAKMIP2-AS1 SMTN MYOZ3 PCDHA11 FBXO38 MTM1 SDC4P SEC14L4 SEC14L3 IRGM KIF4B MTMR1 PPP2R2B-IT1 SELENOM TUG1 SEC14L2 RNF215 MTFP1
CDX1 SLC6A7 ARSI SPINK5 CAMK2A REXO2 PPP1R2B OR8B4 DGCR6L SGCD NXPE4 MORC2-AS1 NXPE1 KCTD16 IL17B GRPEL2 PCYOX1L HTR4 COMMD10 CNOT8 MRPL22 ADRB2 GEMIN5 MORC2 KIAA1656
CCDC157 OR8D4 OR6X1 OR4D5 OR6T1 KDM3B OR6M1 TMEM225 EOLA2 OR10S1 PDGFRB CSF1R HMGXB3 SLC26A2 TIGD6 OR8B2 OR8B3 RTN4R MIR100 MIRLET7A2 RBM7 TIMD4 OR8B8 ARHGEF37 OR8D2
NXPE2 OR10G7 OR10G8 OR10G4 OR10G9 AFAP1L1 HAVCR1 HAVCR2 OR8G5 OR8G1 OR8D1 CENPQ FAXDC2 POU4F3 USP2-AS1 GPR151 NIPAL4 SH3TC2 LSM11 THG1L SOX30 GRXCR2 CARMN MIR145 MIR143
PPARGC1B CSNK1A1 SMIM3 TBCEL BLID MFRP RNF26 C1QTNF5 USP2 MCAM PLAC8L1 VWA5A PPP2R2B ABLIM3 THY1 OSBP2 GARIN3 MED7 ITK CYFIP2 FNDC9 PANX3 FYRD1 MIR548F3 MIR4493
BSX HSPA8 LOC341056 CLMP TCERG1 PRELID2 MIR100HG MIR125B1 NECTIN1 SH3RF2 LOC100128531 CRYBB2 CASTOR1 TBC1D10A GRAMD1B MIR585 ADAM19 LINC01366 C5orf58 C5orf52 FOXI1 MIR378E MIR3912 CLINT1 LCP2
NPM1 APOA5 SPA17 GABRP SIK3-IT1 SIAE LARS1 BACE1-AS BACE1 HTR3A CEP164 AFF2 TMPRSS5 CLDN25 SCN3B ZW10 OR8B12 JHY RBM27 RNF214 PCSK7 TAGLN LOC100652768 SIDT2 NNMT
C11orf71 ZNF74 KLHL22 CRYBB3 SF3A1 OSM LIF SPDL1 KCNMB1 ZNF202 OR8A1 PUS3 HYLS1 DDX25 TLX3 STT3A UBASH3B EI24 ABCG4 PATE4 NHERF4 NLRX1 EFCAB9 FEZ1 PATE2
DRC12 PATE1 CHEK1 ACRV1 PATE3 PDE6A APOA4 UBTD2 FGF18 APOA1 APOC3 VPS11 C2CD2L DPAGT1 H2AX HINFP HMBS CBL LHFPL7 SH3PXD2B HYOU1 BUD13 ZPR1 ZBTB16 GABRA6
GABRB2 FGFR1 SLC37A4

Low copy number (1536):
MAP4, SNAR-D, WDR47, WDFY2, SNAR-B2, SNAR-B1, MFN2, PTPRG-AS1, CD101, MIR518D, LOC654342, IZUMO2, SLFN12, MYOCD, TMX2-CTNND1, KIF13A, LRRN3, EIF1B-AS1, DYTN, PARP4, SLFN11, SLFN13, ACTRT1, ST6GALNAC3, DUSP6,
GABRA1, MYRIP, ACTR2, AGFG2, BET1L, CIMAP1A, RIC8A, SIRT3, F2RL3, SIN3B, PTPRG, MITF, MIR548AE2, IFI30, PIK3R2, KCNN1, ARRDC2, RPL18A, JAK3, SNORA68, IL12RB1, WIZ, MIR1470, RASAL3, PGLYRP2,
CYP4F3, CYP4F22, OR10H5, OR10H4, CYP4F24P, OR10H3, OR10H1, CCNY, UCA1, IMMP2L, ABLIM1, MIR3188, JUND, LRRC25, MIR3189, GDF15, OR7A5, OR7A17, OR7A10, OR7C1, PGPEP1, LSM4, CHERP, ZNF333, TEKTL1,
OR7C2, SLC1A6, CASP14, MAP1S, NOTCH3, UNC13A, LINC00905, HAUS8, C19orf44, FAM32A, RAB8A, CIB3, HSH2D, LINC00661, MIR639, DNAJB1, INSL3, B3GNT3, GIPC1, PTGER1, TPM4, HOMER3, DDX49, COPE, EPS15L1,
MPV17L2, CCDC124, SLC5A5, MAST3, FCHO1, ZNF433, ZNF763, CYP4F8, ZNF491, ZNF440, SMIM7, FANCE, CLPSL2, RPL10A, ZNF76, DEF6, IQCN, LOC729966, SSBP4, ISYNA1, HACL2, SYDE1, OR1I1, NXNL1, MVB12A,
BST2, PLVAP, NR2F6, OCEL1, USE1, DDA1, GTPBP3, MRPL34, ANO8, PGLS, SLC27A1, USHBP1, ANKLE1, BABAM1, ABHD8, EPHX3, BRD4, NIBAN3, ZNF833P, ZNF823, TEAD3, KCNK16, CALR3, KLF2, NDUFB7,
CLEC17A, PKN1, COMP, UBA52, REX1BD, TMEM59L, FKBP8, KXD1, CRLF1, ELL, HLA-DQA2, TMEM161A, NR2C2AP, RFXANK, SUGP2, MEF2B, HAPLN4, NCAN, TM6SF2, BORCS8, BORCS8-MEF2B, MIR4322, EIF3G, DNMT1, S1PR2,
SNORD105, SNORD105B, SRPK1, LHFPL5, P2RY11, RAB3A, SHFL, CLPS, SPRED2, ZNF563, OR10H2, ZNF627, ZNF439, ZNF441, SCUBE3, MIR5690, ARMC12, CLPSL1, TMEM221, HLA-DRA, COLGALT1, NWD1, MAPK13, CPAMD8, TULP1,
KCNK17, ZNF20, AP1M1, ADGRE3, TM2D1, MIR4711, CYP2J2, KIFC1, ZBTB9, PPARD, KLHL26, CRTC1, CERS1, GDF1, ARMC6, RDH8, PDE4C, LEMD2, MLN, LINC01016, PRKAA2, TACSTD2, TIMM29, YIPF2, PLPP3,
TMED1, MIR199A1, ACP5, ZNF653, MAPK14, SLC26A8, ZNF878, ZNF69, ELOF1, PRKCSH, ODAD3, CNN1, ECSIT, ELAVL3, RGL3, EPOR, SWSAP1, TMEM38A, NUDT3, RPS10-NUDT3, RPS10, PACSIN1, SMIM29, SPDEF, HMGA1,
SNRPC, MIR1275, TCP11, TMEM205, ANGPTL8, PLPPR2, RAB3D, ADGRE2, TSBP1, BTNL2, BRPF3, MYO9B, KIF6, ZNF625, ZNF44, ZNF788P, ZNF136, ZNF625-ZNF20, SAYSD1, KCNK5, LINC00662, DLEU2L, TECR, ALG6, FOXD3,
USP1, GLO1, FKBPL, ATF6B, L1TD1, MIR1181, CDC37, TYK2, DAXX, ZBTB22, TAPBP, LINC00336, GGNBP1, UQCC2, BAK1, PHF1, CUTA, MIR5004, B3GALT4, RPS18, ADAMTS10, ZNF414, PDE4A, PRAM1, WDR46,
PFDN6, RGL2, NDUFA13, YJEFN3, CILP2, TSSK6, SLC25A42, SUGP1, CDKN2D, KRI1, ATG4D, MIR1238, PPAN-P2RY11, PPAN, C3P1, S1PR5, C8B, MIR638, MYSM1, C19orf38, CARM1, SNRPD1, WFDC8, ZNF700, ITGB3BP,
AP1M2, QTRT1, SLC44A2, BLTP3A, TAF11, ILRUN, LOC100131047, CCDC159, STK38, PPIL1, KANK2, HCG23, ETV7, RPE65, DEPDC1, ESCO1, PXT1, SRSF3, CDKN1A, RAB44, MIR1262, TMEM61, MIR4426, CERS4, MIR4794,
MIR219A1, HSD17B8, HCG25, VPS52, SLC39A7, RING1, ANGPTL3, ATG4C, HLA-DPA1, COL11A2, RXRB, MBD3L1, HOOK1, C1orf87, MUC16, OR7G3, OR7G1, ZNF558, OR1M1, OR7G2, OR2Z1, ACTL9, RPS28, NDUFA7, LOC100507634,
MIR4422, ZGLP1, FDX2, RAVER1, ITPR3, SYNGAP1, MARCHF2, RAB11B, MIR4999, ANGPTL4, RAB11B-AS1, CD320, HNRNPM, LOC644669, RNF8, PIM1, CCDC167, CMTR1, UPF1, MRPL4, FBXL12, ZNF846, OR7E24, ZNF699, ZNF559,
ZNF177, ZNF559-ZNF177, OR7D4, ZNF812P, ZNF561, ZNF561-AS1, ZNF562, ZNF266, OR7D2, UBL5, ZNF426, PIN1, MAU2, STS, AKAP8, ICAM1, COL5A3, ANGPTL6, JUN, FYB2, MIR4748, MIR320C1, MIR1-2, MIR133A1, ZNF844,
LOC100505835, EFCAB7, ILF3-DT, TSPAN16, SPC24, C6orf89, DOCK6, BNIP5, UQCRFS1, FAM151A, LINC00906, MIR3925, MIR3671, MIR101-1, SERBP1, IL12RB2, PGM1, BSND, HLA-DOA, LARP1, HLA-DMB, BRD2, GADD45A, DIRAS3, KANK3,
JUN-DT, SLC35E1, TTC4, INSL5, MIR3117, IL23R, TMEM217, TBC1D22B, MYO1F, LPAR2, GMIP, ZNF121, PBX4, ZNF560, MDGA1, ZNF682, AKAP8L, ORC1, PRPF38A, CC2D1B, BTF3L4, KTI12, ZFYVE9, TUT4, GPX7,
SHISAL2A, COA7, ICAM5, ICAM4, C8A, ECHDC2, ZYG11A, CLEC4G, CD209, CLEC4GP1, DNM2, MIB1, GRM4, ANKS1A, IFI44, DYNLT5, ZRANB2-DT, OMA1, ZFAND3, DOCK7, GREB1L, IFI44L, LINC00466, AGPAT1, RNF5,
EGFL8, PPT2-EGFL8, PPT2, LOC100507547, PRRT1, AGER, PBX2, GPSM3, DAAM2, MROH7, HLA-DMA, USP24, GNG12, MROH7-TTC4, DNAI4, C1orf141, ICAM3, TXNDC12, MIR761, RAB3B, ATP13A1, ZNF101, LINC00663, OLFM2, MAGOH,
CZIB, CPT2, MIR5095, SRSF11, ANKRD13C, FCER2, CLEC4M, TRAPPC5, MCEMP1, RETN, PCP2, PET100, STXBP2, XAB2, DNAJB4, GIPC2, ABHD3, LOC100128573, PIGK, CYP4F11, ZNF253, ILF3, DMRTB1, SLC25A3P1, DIO1,
YIPF1, IFT25, TMEM59, CYB5R5, MRPL37, MIR4781, LDLRAD1, TCEANC2, LRRC42, MIR186, ZRANB2, SLC35D1, AK4, LHX8, GLP1R, PSMB8, TAP2, PSMB8-AS1, TTC22, MIER1, SGIP1, MIR4462, FUBP1, PI16, RNF11,
NEXN, MBD3L2, MBD3L3, MBD3L4, MBD3L5, HSD52, ZNF557, LOC100507564, PODN, ZYG11B, DNAH8, CAMSAP3, GNG5, RPF1, UOX, EVI5L, FLJ22184, LYPLA2P2, MTCH1, PIN1P1, LRRC40, ZZZ3, PNPLA1, ASB17, SAXO5,
ZNF358, ACADM, ZNF506, ZNF93, NDC1, ZRANB2-AS1, DMRTA2, UBE2U, FLJ31662, CNN3, HLA-DPB1, USP33, ABCD3, LINC00525, LINC02902, C1orf146, BTBD8, EPHX4, RAVER2, CCL25, NOTCH4, LOC641367, ZNF100, MIR4423, SNORD45A,
SNORD45C, TTC39A, OSBPL9, FLJ25758, ROCK1, ZNF90, TNXA, CYP21A1P, CYP21A2, CTXN1, TIMM44, SSX2IP, SAMD13, DNASE2B, MCOLN3, ARHGAP29, CYP4F2, ARHGEF18, PEX11G, MSH4, MCOLN1, RNU5D-1, RNU5E-1, FGD2, LRP8,
MIR760, GCLM, CDCP2, ELAVL1, TTLL7, ZNHIT6, ODF2L, CLCA1, ZNF493, DNTTIP2, LINC00664, F3, RWDD3, LOC100129046, TLCD4, LOC729970, HSP90B3P, CDC7, ZNF726, ST6GALNAC5, CACHD1, GFI1, LINC01364, LMO4, LINC01140,
ACSBG2, ALKBH7, CLPP, PSPN, RABGGTB, SNORD45B, PARS2, PCSK9, LOC646626, BCL10, C1orf52, ERICH3, ZNF326, GEMIN8P4, INSR, NRDC, SH3GLB1, LRRC8C-DT, LRRC8B, LRRC8C, C4B, DXO, WHR1, C4B_2, C4A,
MIR1236, LRRC8E, SNAPC2, TGFBR3L, MCOLN2, MIR1270, ZNF486, ARHGAP17, ADGRL4, ACER1, GATA6, FPGT, PTGFR, RPAP2, HENMT1, SSBP3, TNS3, GBP1P1, MLLT1, CCN1, CLCA3P, ZNF708, ZNF681, ZNF430, EEIG2,
FNBP1L, NRTN, PTBP2, NDUFA11, PRR22, CATSPERD, MICOS13, RPL36, HSD11B1L, LONP1, NFIA, HAVCR1P1, HLA-DPB2, VMAC, CAPS, FBN3, GTF2F1, LRRIQ3, MIR3940, KHSRP, ZNF43, SH2D3A, GPR108, TRIP10, SYDE2,
GPSM2, EPS15, GBP7, MIGA1, ADGRE4P, GATAD2A, GTF2B, NCOR1P1, ZNF317, SNORD48, HSPA1B, NEU1, SNORD52, SNHG32, SKIC2, CFB, EHMT2, SLC44A4, ZBTB12, C2, NELFE, VWA7, VARS1, SAPCD1, LY6G6C,
LY6G6E, LY6G6D, CLIC1, MPIG6B, DDAH2, LY6G6F, ABHD16A, MSH5-SAPCD1, MSH5, CTBS, TNXB, SCP2, JADE1, LOC100134868, PRPF38B, ADGRL2, ROR1, GLMN, ZNF714, ZNF431, ZNF85, CLCA2, MIR663A, MIR663AHG, TNFSF14,
KCTD20, ZNF738, RPSA2, SAFB2, TUBB4A, DENND1C, CRB3, DUS3L, DR1, ZNF626, PRKACB, SLC35A3, MIR137, MIR2682, MIR5698, SPATA42, LOC100128568, RANBP3, ZNF254, NUDT4B, LOC100131564, TBC1D2, SELENOF, SLC25A23, SLC25A41,
ZNF208, BARHL2, PSMB9, VAV1, C3, RFX2, CST7, HLA-DOB, MACROD2, MGC27382, HFM1, GBP2, GBP1, GBP5, SLC44A3, SNORD21, RPL5, SNORA66, RBMXL1, PKN2, HSPA1A, HSPA1L, LSM2, MAP2K7, LPAR3,
LINC01555, ZNF644, BRDT, FAM182B, GGTLC1, FNDC7, C22orf46P, ACSS1, SNU13, LRRC7, ZNF98, ZNF729, ZNF492, GOLGA2P9, PNPLA6, TMED5, VAV3-AS1, CCDC18, CHGB, VCAM1, ZNF676, LOC643406, GBP6, PROKR2, CST13P,
CST8, CD70, PCNA, PCNA-AS1, TMEM230, PLPPR4, TINCR, TNFSF9, PRMT6, SLC71A1, DPYD-AS1, CST2, MIR137HG, TEF, HLA-DQB2, HS2ST1, ZC3H7B, CHADL, TOB2, PHF5A, NXT1, CSTL1, ZNF724, KYAT3, GBP4,
PLRG1, NPY2R, FGG, FGA, ZNRF4, DNAI3, CST4, CST9, CST3, CSDC2, PMM1, POLR3H, CEPT1, DRAM2, LRIF1, CD53, TRMT6, XRCC6, DESI1, ACO2, NANP, CIMAP3, DIPK1A, NINL, RNPC3,
ZNF337, FLJ33581, VSX1, LOC284798, APMAP, ENTPD6, CTAGE1, MIR553, LRRC39, GPR88, LINC01349, MTF2, GPCPD1, MIR4747, EXTL2, ACTG1P4, AMY2B, ZNF91, EVI5, L3MBTL2, SEL1L2, NDUFAF5, ESF1, TRMT13, C1orf185,
FUT6, LINC01433, CPNE5, ADRA1D, BTBD3, NKX2-2, DNAJC6, SLC23A2, PRNT, PRNP, PRND, CST1, LOC729987, CHI3L2, PLPPR5, APOBEC3D, RANGAP1, UHRF1, TAP1, ZNF675, BMP2, ZNF728, DPH5, NAPB, GZF1,
CD93, LINC00656, CST11, LRRC8D, SFRP2, RNF175, TLR2, MAP9, FGB, LRAT, RBM46, MACROD2-AS1, LOC494141, LDHA, SAA2-SAA4, SAA4, SAA2, SAAL1, MRGPRX3, SAA3P, SAA1, DENND2D, PAX1, FAM182A, CRLS1,
MCM8, LRRN4, GINS1, NKX2-4, XRN2, RTCA, DBT, DDAH1, FKBP5, LOC285847, SHLD1, TMIGD2, SHD, FSD1, MPND, STAP2, SNAP25, HAO1, PTPRS, PLIN3, TMX4, ANKEF1, LINC00658, TICAM1, LAMP5,
FRRS1, LRG1, PLIN4, SAFB, ISM1-AS1, SLC30A7, SNORD43, SNORD83A, SNORD83B, SNORD139, DOK6, ATF4, RPS19BP1, ZNF99, FUT3, FUT5, DHCR24, PALMD, SLC25A17, KEAP1, MIR4766, SEMA6B, TGM6, ZNF343, SNORD119,
SNRPB, DNAJB7, CLCA4, ST13, ASTN2-AS1, XPNPEP3, THBD, SSTR4, S1PR1, DNAJA1P5, MIR1292, NOP56, SNORD86, SNORD57, SNORA51, SNORD110, SNORD56, CPXM1, C20orf141, PCED1A, TMEM239, DDRGK1, SLC4A11, ALX3, UBL4B,
FASTKD5, C11orf58, UBOX5-AS1, UBOX5, AVP, OXT, PIK3C2A, MRPS26, GNRH2, TDO2, ASIC5, GUCY1B1, ANXA2P1, SNX7, MIR103B2, MIR103A2, SPTY2D1, TMEM86A, UEVLD, TSG101, MISFA, LDHAL6A, IGSF22, PANK2, MYOD1,
MRGPRX4, KCNC1, TPH1, ABHD12, RAP1A, INKA2-AS1, WDR77, DDX20, OVGP1, C1orf162, ATP5PB, LINC01160, FGGY, CCDC134, CST5, PATJ, CELSR2, PSRC1, SARS1, MYBPHL, PYGB, STXBP3, GPR61, SYPL2, CYB561D1,
ATXN7L2, GNAI3, PSMA5, CDC14A, DPP9, MIR7-3, MIR7-3HG, DPP9-AS1, SCARNA2, TMEM167B, EBI3, GFRA4, TAF13, MIR3192, POLR3F, RBBP9, SEC23B, SMIM26, MKKS, SH3GL1, BTBD9, TIPE1, MYDGF, ARRDC5, TIGD4,
PDYN, LOC400927, CDS2, MIR4746, JAG1, LOC339593, CST9L, ISM1, PEX26, USH1C, TUBA8, MIR33A, SEPTIN3, APOBEC3G, APOBEC3F, RBX1, LOC284788, LINC00261, SLC6A17, KANK4, LZTS3, AHCYL1, STRIP1, ITPA, VPS16,
RBM15, PAPPA, NCR3LG1, NUCB2, OR7E14P, CBX7, MIR3928, RNF185, LDHC, GTF2H1, KIZ, NOL12, GGA1, SH3BP1, LINC01432, SMIM45, CDC42EP1, LGALS2, SPEF1, CENPB, LGALS1, INKA2, SHISA8, SREBF2, TSPY4,
TSPY3, SORT1, AMIGO1, MND1, TRIM2, TASP1, FHIP1A, CFAP276, ELAPOR1, ADAM33, DRG1, DZANK1, LINC00851, YJU2, KAT14, ZNF133, CCDC158, PET117, FERMT1, SCP2D1, LOC100270804, LINC00652, PTGER3, PIK3IP1, CBX6,
CIMAP2, LIMK2, RFPL1S, RFPL1, CDC25B, DBX1, MIR3653, SNORD125, AP1B1, PATZ1, KDELR3, DMC1, PLIN5, CHAF1A, AP5S1, WBP2NL, CENPM, LOC100506472, TAB1, MIEF1, RPL3, MGAT3, SMOX, SASS6, HPS5,
RNF24, MIR659, MIR658, ANKRD24, SIRT6, CREB3L3, ANKRD54, GALR3, APOBEC3H, H1-0, GCAT, MIR4799, CARD10, TGM3, ATRN, CBR3-AS1, MFNG, ENTHD1, DNAAF9, IDH3B, EBF4, KCNA2, KCNA3, PROK1, CYMP,
LAMTOR5, RPS13, YWHAH-AS1, YWHAH, LOC100129138, ADISSP, NAA20, MIR1281, COL12A1, LOC100506804, COX7A2, PDXP, OTOR, SNRPB2, CYTH4, IFT27, KCND3, LL22NC01-81G9.3, CIMIP4, TST, MPST, CSF2RB, NCF4, FHDC1, SIGLEC1,
TSHB, TSPAN2, SCLT1, MGME1, OVOL2, SCP2D1-AS1, STK35, LOC100289473, SIRPA, DNAL4, NPTXR, MAFF, MIR4486, MIR4694, LOC100126784, SUN2, DDX17, MAB21L3, RHBDD3, CSNK1E, TMEM184B, MIR3140, FAM227A, CBY1, HDGFL2,
TOMM22, JOSD1, MRGPRX2, RAC2, MIR4453HG, MIR4453, FOXRED2, NAV2-AS5, SSTR3, MIR648, FLJ41941, CACNA1I, AGL, SRRD, HPS4, TFIP11, ASPHD2, C22orf23, POLR2F, IL2RB, EIF3L, KCNA10, LOC100130899, LOC100294145, MICALL1,
MIR942, TTF2, TRIM45, FOXA2, SNAP25-AS1, MAN1A2, LOC440600, SIRPG, CLCC1, SLC16A4, AP1B1P1, SOX6, PTPRA, RFPL2, RFPL3S, RFPL3, RTCB, TNNI3K, DCHS2, SERGEF, INSM1, CRNKL1, RIN2, HSPA12B, CDC50A,
MEI1, VPS13B, MN1, EIF3IP1, MIR4764, LOC100130264, SNORD17, SNX5, PGBP, SLC16A8, CECR2, PAK5, EIF3D, LOC100129620, ATP6V1E1, AK5, NHLH2, SLC22A15, ATP1A1, ATP1A1-AS1, GAS2L1, RASL10A, EMID1, BAIAP2L2, ZDHHC13,
SLX4IP, EWSR1, CRYBA4, CRYBB1, MIR548J, MIR4534, SOX10, TMC2, MIR3198-1, GRAP2, RASSF2, SEPTIN14P20, TNFRSF13C, VTCN1, PDGFB, PHETA2, SMDT1, NAGA, KCNC4, OLFM3, OGFRP1, TCF20, CYP2D6, CYP2D7, SLC5A4,
TSPAN5, SENP6, LOC339666, FPGT-TNNI3K, DEPDC5, MCHR1, TIMP3, CCSER1, COL11A1, ADSL, BFSP1, DSTN, SLC1A7, MIR3909, TOM1, FLRT3, ISX, TMEM131L, PVALB, KCTD17, NRAS, CSDE1, SIKE1, PISD, PICK1,
BCL2L15, PTPN22, AP4B1-AS1, ARFIP1, COL24A1, CD2, TMEM154, CD58, VANGL1, GTPBP1, MIR320B1, CSRP3, C1QTNF6, E2F8, MICAL3, LDLR, SACK1F, TMPRSS6, PHTF1, BID, XBP1, MIR3199-1, MIR3199-2, PITPNB, CCDC117,
NDUFA6, C22orf31, FBXO7, C22orf42, RALGAPA2, ADGRE1, TTC28-AS1, BANF2, MRTFA, RASD2, HMGXB4, MCM5, PCSK2, BCAS2, TRIM33, HLA-DQA1, RRBP1, SYCP1, PDE4D, LOC340017, DENND2C, AMPD1, APOL6, DCLRE1B, AP4B1,
RSBN1, UBXN6, CASQ2, KCNJ4, SPTLC3, NAV2-AS4, MAP2K2, ZNRF3-AS1, SYNGR1, CACNG2, ZNF257, ADORA3, MIR548G, NDUFA6-DT, PTPN5, FKBP1A, RAD21L1, SYNDIG1, FAM110A, BCAR3, HIPK1, IP6K3, NGF, MIR3688-1, MIR3688-2,
ELFN2, SFI1, DTD1, PRR14L, TRIOBP, HTR1B, PLCB4, LEPROT, SIRPD, ZNF280A, TXN2
